Set: rbck1
Species: Homo sapiens
Database: Harmonizome dataset GeneRIF Biological Term Annotations
Description: RanBP-type and C3HC4-type zinc finger containing 1. The protein encoded by this gene is similar to mouse UIP28/UbcM4 interacting protein. Alternative splicing has been observed at this locus, resulting in distinct isoforms. [provided by RefSeq, Jul 2008] (NCBI Entrez Gene Database, 10616)
Set type: biological term
Association: gene-biological term associations from literature-supported statements describing functions of genes
Measurement: association by literature curation

Genes (12):
- CCNB1 (cyclin B1)
- ESR1 (estrogen receptor 1)
- EYA1 (EYA transcriptional coactivator and phosphatase 1)
- FKBPL (FKBP prolyl isomerase like)
- IL1A (interleukin 1 alpha)
- IRF3 (interferon regulatory factor 3)
- NR1I2 (nuclear receptor subfamily 1 group I member 2)
- PRKCB (protein kinase C beta)
- RBCK1 (RANBP2-type and C3HC4-type zinc finger containing 1)
- SHARPIN (SHANK associated RH domain interactor)
- TNF (tumor necrosis factor)
- TP53 (tumor protein p53)
